# Klippel-Feil syndrome 1

Organism: Xenopus tropicalis
Source: Alliance of Genome Resources disease annotations
Evidence codes: IEA electronic annotation

A Klippel-Feil syndrome that has material basis in heterozygous mutation in the GDF6 gene on chromosome 8q22.

Associated genes (1):
- gdf6 (growth differentiation factor 6): implicated via orthology, IEA based on GDF6 (Hsa)

Identifier: DOID:0080589
Synonyms: KFS1; Klippel-Feil syndrome 1, autosomal dominant; Klippel-Feil syndrome 1, dominant type
Parent terms: is a autosomal dominant disease; is a Klippel-Feil syndrome
